Organism: Homo sapiens
Source: Gene Ontology annotations
Aspect: biological process
Further genes annotated only to more specific terms: 736
Evidence codes: IDA direct assay; IEA electronic annotation; IGI genetic interaction; IMP mutant phenotype; ISS sequence or structural similarity; TAS traceable author statement

Genes annotated directly (17):
- AKT1 (AKT serine/threonine kinase 1): involved in, ISS
- APP (amyloid beta precursor protein): involved in, IMP (occurs in dentate gyrus of hippocampal formation; has input UniProtKB:P36544; occurs in CA1 field of hippocampus; has input UniProtKB:P36544) PMID:11404397; TAS (has input APOE) PMID:20005821; ISS (occurs in hippocampal formation; has input UniProtKB:P36544); IEA
- CHRNA7 (cholinergic receptor nicotinic alpha 7 subunit): involved in, ISS (happens during prime adult stage; occurs in hippocampal formation; has input APP); ISS (happens during prime adult stage; occurs in hippocampal formation; has input CHAT; happens during prime adult stage; occurs in basal forebrain); IEA
- CSF1 (colony stimulating factor 1): involved in, IDA PMID:1739124
- EIF4G1 (eukaryotic translation initiation factor 4 gamma 1): involved in, IMP (has input EIF4E) PMID:18426977
- INHBA (inhibin subunit beta A): involved in, IDA (part of endodermal cell differentiation; has input TCF3; part of endodermal cell differentiation; has input TCF12; part of endodermal cell differentiation) PMID:21828274
- KLF2 (KLF transcription factor 2): involved in, IGI with UniProtKB:Q62862 (has input NOS3) PMID:20551324
- KLF4 (KLF transcription factor 4): involved in, IGI with UniProtKB:Q62862 (has input NOS3) PMID:20551324; IMP (has input ASS1; occurs in endothelial cell of umbilical vein; has input NOS3; occurs in endothelial cell of umbilical vein) PMID:22430140
- MAP2K5 (mitogen-activated protein kinase kinase 5): involved in, ISS (has input KLF4; has input NOS3); IEA
- MAPK7 (mitogen-activated protein kinase 7): involved in, IGI with UniProtKB:Q62862 (has input KLF2; has input KLF4; has input NOS3) PMID:20551324
- MAPK8 (mitogen-activated protein kinase 8): involved in, IMP PMID:22027397
- MTPN (myotrophin): involved in, ISS
- PLA2G10 (phospholipase A2 group X): involved in, IMP PMID:18511424
- TGFB1 (transforming growth factor beta 1): involved in, IDA PMID:15219857
- UHRF1 (ubiquitin like with PHD and ring finger domains 1): involved in, IDA PMID:10646863
- WFS1 (wolframin ER transmembrane glycoprotein): involved in, IDA PMID:17947299
- WNT7A (Wnt family member 7A): involved in, IDA (has input UniProtKB:Q9WU82; occurs in nucleus) PMID:16805831

Genes annotated directly: involved in, IEA (10):
- ABCA2 (ATP binding cassette subfamily A member 2)
- AGER (advanced glycosylation end-product specific receptor)
- BAG2 (BAG cochaperone 2)
- IL15 (interleukin 15)
- LRRK2 (leucine rich repeat kinase 2)
- MTOR (mechanistic target of rapamycin kinase)
- PTK2B (protein tyrosine kinase 2 beta)
- RHBDD1 (rhomboid domain containing 1)
- TRAF7 (TNF receptor associated factor 7)
- TRIM32 (tripartite motif containing 32)

GO term: positive regulation of protein metabolic process
Any process that activates or increases the frequency, rate or extent of the chemical reactions and pathways involving a protein.
Identifier: GO:0051247
Synonyms: positive regulation of cellular protein metabolic process; positive regulation of cellular protein metabolism; positive regulation of protein metabolism; up regulation of cellular protein metabolic process; up regulation of protein metabolic process; up-regulation of cellular protein metabolic process
Parent terms: is a positive regulation of macromolecule metabolic process; is a regulation of protein metabolic process
Regulates: positively regulates protein metabolic process
Child terms with annotated genes: positive regulation of protein modification process (344); positive regulation of granulocyte macrophage colony-stimulating factor production (14); positive regulation of lymphotoxin A production (3); positive regulation of translation (139); positive regulation of protein catabolic process (220); positive regulation of proteolysis (68); positive regulation of hemoglobin biosynthetic process (6); positive regulation of lipoprotein metabolic process (4); positive regulation of amyloid precursor protein catabolic process (27); positive regulation of glycoprotein metabolic process (18); positive regulation of protein maturation (27); positive regulation of amyloid fibril formation (5)
